Organism: Caenorhabditis elegans
Source: WormBase anatomy annotations

Genes expressed here (1):
- pnc-1 (nicotinamidase): WBPaper00035288

Structure: Z4.apapaapa
Dorsal uterus; cell of pedigree Z4.apapaapa.
Identifier: WBbt:0004075
Parent terms: is a gon herm dut; is a uv2
